Organism: Homo sapiens
Source: Harmonizome dataset HMDB Metabolites of Enzymes
Set type: metabolite
Association: protein-metabolite associations by manual literature curation
Measurement: association by literature curation

Genes (34):
- APOB (apolipoprotein B)
- MOGAT2 (monoacylglycerol O-acyltransferase 2)
- MOGAT3 (monoacylglycerol O-acyltransferase 3)
- DGAT1 (diacylglycerol O-acyltransferase 1)
- PNLIPRP1 (pancreatic lipase related protein 1)
- APOA1 (apolipoprotein A1)
- CES1 (carboxylesterase 1)
- APOC3 (apolipoprotein C3)
- APOA5 (apolipoprotein A5)
- LIPE (lipase E, hormone sensitive type)
- CD36 (CD36 molecule (CD36 blood group))
- P4HB (prolyl 4-hydroxylase subunit beta)
- PNPLA4 (patatin like domain 4, phospholipase and triacylglycerol lipase)
- PLB1 (phospholipase B1)
- DGAT2 (diacylglycerol O-acyltransferase 2)
- CEL (carboxyl ester lipase)
- LIPF (lipase F, gastric type)
- LIPA (lipase A, lysosomal acid type)
- PNPLA3 (patatin like domain 3, 1-acylglycerol-3-phosphate O-acyltransferase)
- PNLIP (pancreatic lipase)
- SLC27A1 (solute carrier family 27 member 1)
- CETP (cholesteryl ester transfer protein)
- MTTP (microsomal triglyceride transfer protein)
- APOE (apolipoprotein E)
- LIPG (lipase G, endothelial type)
- CPT2 (carnitine palmitoyltransferase 2)
- PNLIPRP2 (pancreatic lipase related protein 2 (gene/pseudogene))
- MOGAT1 (monoacylglycerol O-acyltransferase 1)
- CPT1A (carnitine palmitoyltransferase 1A)
- LIPC (lipase C, hepatic type)
- LPL (lipoprotein lipase)
- CPT1B (carnitine palmitoyltransferase 1B)
- APOA4 (apolipoprotein A4)
- MGLL (monoglyceride lipase)

Gene list: TG(16:0/20:3(5Z,8Z,11Z)/20:5(5Z,8Z,11Z,14Z,17Z))
Link: http://www.hmdb.ca/metabolites/HMDB44189
